Organism: Mus musculus
Source: Mouse Genome Informatics, Mammalian Phenotype annotations of single-gene genotypes

Genes whose perturbation gives this phenotype (7):
- Plxna2 (plexin A2): Plxna2<tm1Hfu>/Plxna2<tm1Hfu> PMID:18327254; Plxna2<nmf454>/Plxna2<nmf454> PMID:18327254
- Ywhae (tyrosine 3-monooxygenase/tryptophan 5-monooxygenase activation protein, epsilon polypeptide): Ywhae<tm1Awb>/Ywhae<tm1Awb> PMID:12796778
- Lhx6 (LIM homeobox protein 6): Lhx6<tm2Vpa>/Lhx6<tm2Vpa> PMID:17376969
- Nde1 (nudE neurodevelopment protein 1): Nde1<tm1Caw>/Nde1<tm1Caw> PMID:15473967
- Myh10 (myosin, heavy polypeptide 10, non-muscle): Myh10<tm3Rsad>/Myh10<tm3Rsad> PMID:15034141
- Pip5k1c (phosphatidylinositol-4-phosphate 5-kinase, type 1 gamma): Pip5k1c<Gt(XD096)Byg>/Pip5k1c<Gt(XD096)Byg> PMID:17609388
- Map3k12 (mitogen-activated protein kinase kinase kinase 12): Map3k12<tm1Shir>/Map3k12<tm1Shir> PMID:17108173

Phenotype: decreased neuronal migration
reduced rate of the movement of immature neurons from germinal zones to specific positions where they will reside as they mature
Identifier: MP:0014553
Synonyms: reduced neuronal migration
Parent terms: is a impaired neuronal migration
